LRRC39 (Homo sapiens): relations recorded in curated interaction databases

LRRC39 interacts with ACTBL2 (IntAct/BioGRID) [PMID 28514442, 33961781]; CETN2 (IntAct/BioGRID) [PMID 26186194, 28514442, 33961781]; CNNM4 (IntAct/BioGRID) [PMID 26186194, 28514442, 33961781]; GSN (IntAct/BioGRID) [PMID 26186194, 28514442]; LIMA1 (IntAct/BioGRID) [PMID 26186194, 28514442, 33961781]; MIPOL1 (IntAct/BioGRID) [PMID 26186194, 28514442, 33961781]; MYH1 (IntAct) [PMID 20847312]; MYH2 (IntAct) [PMID 20847312]; MYH6 (IntAct) [PMID 20847312]; MYH7 (IntAct) [PMID 20847312]; MYO5B (IntAct/BioGRID) [PMID 26186194, 28514442]; NINL (IntAct/BioGRID) [PMID 26186194, 28514442, 33961781]; PTP4A1 (IntAct/BioGRID) [PMID 26186194, 28514442]; RAD50 (IntAct/BioGRID) [PMID 26186194, 28514442, 33961781]; SUGT1 (IntAct/BioGRID) [PMID 25036637, 26186194, 28514442, 33961781].